# PMC8437979-41467 2021 25664 MOESM4 ESM.xlsx-Down-regulated genes-Unnamed 1

Organism: Homo sapiens
Source: Enrichr library Rummagene signatures
Set type: gene sets mined from supplementary tables of open-access papers
Resource: https://rummagene.com/

Labelled down (23):
SOX4 ENTREP3 SPNS3 CRLF3 SLC9A6 PPP6C MTURN PRNP C1D BCL2A1 DENND11 SAP18 SPTSSA MRC2 TMEM181 RNF5 HMGCS1 MORF4L2 RNF115 MRPS27 IER3IP1 SC5D ASNS

Study: PMC8437979
